antioxidant activity (GO:0016209)
Homo sapiens, miEAA, GO Annotations indirect mature

microRNAs (192):
hsa-let-7a-2-3p, hsa-let-7a-3p, hsa-let-7b-3p, hsa-let-7b-5p, hsa-let-7f-1-3p, hsa-let-7f-2-3p, hsa-let-7g-3p, hsa-miR-1-3p, hsa-miR-106a-5p, hsa-miR-106b-5p, hsa-miR-10a-5p, hsa-miR-1178-3p, hsa-miR-1185-1-3p, hsa-miR-1185-2-3p, hsa-miR-1206, hsa-miR-1225-3p, hsa-miR-124-3p, hsa-miR-125a-5p, hsa-miR-125b-5p, hsa-miR-128-3p, hsa-miR-129-5p, hsa-miR-1295b-5p, hsa-miR-130b-3p, hsa-miR-134-5p, hsa-miR-142-5p,
hsa-miR-1470, hsa-miR-150-5p, hsa-miR-153-3p, hsa-miR-155-5p, hsa-miR-16-1-3p, hsa-miR-17-5p, hsa-miR-181b-5p, hsa-miR-182-5p, hsa-miR-184, hsa-miR-186-3p, hsa-miR-1908-5p, hsa-miR-1912-3p, hsa-miR-192-5p, hsa-miR-199a-3p, hsa-miR-199a-5p, hsa-miR-19a-3p, hsa-miR-19b-3p, hsa-miR-200b-3p, hsa-miR-200c-3p, hsa-miR-205-5p, hsa-miR-20a-5p, hsa-miR-20b-5p, hsa-miR-2114-5p, hsa-miR-212-5p, hsa-miR-216a-3p,
hsa-miR-217-5p, hsa-miR-222-3p, hsa-miR-2276-5p, hsa-miR-26a-5p, hsa-miR-26b-3p, hsa-miR-27a-3p, hsa-miR-27b-3p, hsa-miR-302a-3p, hsa-miR-302b-3p, hsa-miR-302c-3p, hsa-miR-302d-3p, hsa-miR-302e, hsa-miR-30a-5p, hsa-miR-30b-5p, hsa-miR-3118, hsa-miR-3130-3p, hsa-miR-3130-5p, hsa-miR-3135b, hsa-miR-3148, hsa-miR-3177-5p, hsa-miR-3184-3p, hsa-miR-3194-3p, hsa-miR-335-5p, hsa-miR-339-5p, hsa-miR-3606-3p,
hsa-miR-3609, hsa-miR-3664-5p, hsa-miR-3681-3p, hsa-miR-3692-5p, hsa-miR-372-3p, hsa-miR-373-3p, hsa-miR-3925-3p, hsa-miR-4251, hsa-miR-4267, hsa-miR-4274, hsa-miR-429, hsa-miR-4300, hsa-miR-4319, hsa-miR-4324, hsa-miR-4327, hsa-miR-4418, hsa-miR-4423-5p, hsa-miR-4469, hsa-miR-448, hsa-miR-4482-5p, hsa-miR-4487, hsa-miR-4506, hsa-miR-4522, hsa-miR-4633-3p, hsa-miR-4667-3p,
hsa-miR-4719, hsa-miR-4720-3p, hsa-miR-4725-5p, hsa-miR-4731-3p, hsa-miR-4731-5p, hsa-miR-4733-3p, hsa-miR-4749-3p, hsa-miR-4750-3p, hsa-miR-4757-5p, hsa-miR-4762-5p, hsa-miR-4778-3p, hsa-miR-4789-5p, hsa-miR-4793-3p, hsa-miR-4794, hsa-miR-4796-3p, hsa-miR-4801, hsa-miR-4804-3p, hsa-miR-4804-5p, hsa-miR-492, hsa-miR-495-3p, hsa-miR-500b-3p, hsa-miR-5089-5p, hsa-miR-509-3-5p, hsa-miR-509-5p, hsa-miR-512-3p,
hsa-miR-513a-3p, hsa-miR-513c-3p, hsa-miR-5190, hsa-miR-519d-3p, hsa-miR-520a-3p, hsa-miR-520b-3p, hsa-miR-520c-3p, hsa-miR-520d-3p, hsa-miR-520e-3p, hsa-miR-520g-3p, hsa-miR-520g-5p, hsa-miR-520h, hsa-miR-526b-3p, hsa-miR-548ah-5p, hsa-miR-551a, hsa-miR-551b-3p, hsa-miR-552-3p, hsa-miR-558, hsa-miR-5589-5p, hsa-miR-5590-3p, hsa-miR-5591-5p, hsa-miR-5688, hsa-miR-5691, hsa-miR-580-3p, hsa-miR-6069,
hsa-miR-6071, hsa-miR-615-3p, hsa-miR-619-5p, hsa-miR-642a-5p, hsa-miR-6500-5p, hsa-miR-6501-5p, hsa-miR-6504-3p, hsa-miR-6506-5p, hsa-miR-6516-3p, hsa-miR-664a-5p, hsa-miR-6726-5p, hsa-miR-6728-3p, hsa-miR-6744-3p, hsa-miR-6769a-3p, hsa-miR-6771-3p, hsa-miR-6793-3p, hsa-miR-6805-3p, hsa-miR-6807-3p, hsa-miR-6813-3p, hsa-miR-6843-3p, hsa-miR-6848-3p, hsa-miR-6850-5p, hsa-miR-6853-3p, hsa-miR-6866-5p, hsa-miR-6874-5p,
hsa-miR-6878-3p, hsa-miR-6885-3p, hsa-miR-6892-3p, hsa-miR-7-1-3p, hsa-miR-7-2-3p, hsa-miR-7108-3p, hsa-miR-744-3p, hsa-miR-766-3p, hsa-miR-802, hsa-miR-877-3p, hsa-miR-877-5p, hsa-miR-892b, hsa-miR-920, hsa-miR-93-3p, hsa-miR-93-5p, hsa-miR-96-5p, hsa-miR-98-3p
